Organism: Homo sapiens
Source: ChEA3 tissue library, colon
Content: genes co-expressed with the factor in samples of this tissue

Co-expressed genes (300):
CEP43, WDR93, ZNF333, LRRC74B, SYT14, ZNF471, SPATA17, ZNF268, RFTN1P1, WTIP, APOL4, NUBPL, PHACTR3, NANOG, CFAP221, ZNF546, CARF, CACNA1A, HTR3B, DELEC1, ZNF835, RP11-24B13.2, TPTE, ZNF280D, SUCLG2P4,
CA5B, AC008072.1, ASPA, SLFN12L, CSMD1, TOGARAM2, PKD1L2, GRM6, ANKRD20A3P, KCNV1, ZNF285, CTCFL, PCDHB1, CCDC144BP, C9orf85, ENPP6, SLC22A25, EPPIN, RP5-1198O20.5, TCTN1, MAS1, ZNF568, CFAP107, MAGI2, CYP46A1,
ZNF780A, ERVW-1, SHOX, GALR1, POTEC, SCRG1, AGBL1, CHST12, SSTR2, CCDC30, RDH16, TIGD1, ZFP82, BCDIN3D, ATP1A4, TRAPPC3L, FBXO15, RP3-499B10.3, AKR1B15, PDE11A, MCF2L2, PPP5D1P, CRB1, AP002962.1, UNC80,
CCDC169, ZNF829, NTRK3, NFX1, AP003068.18, PXMP4, SLC24A2, GADL1, KIF6, PPM1K, CFAP69, PINLYP, HNRNPA1P54, POU5F2, ATAD3C, CNNM2, EFCAB3, CTD-2554C21.2, FYB2, MTRFR, SPATA6L, SLITRK5, CFAP251, NOPCHAP1, ZNF43,
VN2R3P, FGF13, FAM124A, CNIH3, TMEM213, ZNF611, RPSAP48, ABCA9, PIWIL3, CYB5R4, FAM153B, CACNB4, TCF23, CRISP1, SPTLC3, CFAP206, CCDC144A, ZDHHC15, EFCAB6, PLD5, NXNL2, INO80C, KLRD1, HTRA4, FAM47E,
SLC1A6, RPS4XP5, ANKRD18B, RP11-44F14.1, GTF2IP7, PRDM5, KIR3DX1, CCDC170, FGF12, RP11-460G11.2, ZC3H11D, RGSL1, TMPRSS11B, GOLGA8G, ATP5F1AP10, MGAT4EP, HTN1, SFT2D3, AICDA, AC008132.13, GPR137C, PATE4, ZNF329, HYDIN, OPRM1,
NDE1P2, ZNF675, SRD5A1, TRMT9B, IQCF3, TECRL, DZANK1, HLA-L, RP11-574M7.1, PLEKHA5, GCSAML, EFHC1, ZNF382, CFAP68, ZNF774, GLB1L3, ZAN, TPH2, CRPPA, CCDC122, HRH4, RP11-484L7.2, SUMF1, MRPL42, RP5-994D16.11,
SFXN2, OR7D2, ADAM32, LINC02898, ZP2, INTU, MRLN, STK33, KCNA7, KCNMB3, A2ML1, XKR5, MSS51, NEGR1, GRK7, ST8SIA5, RP11-226E21.4, EFCAB10, TSLIG3C, RP11-74M13.4, RP11-169L17.3, TNR, CLN5, LDHAL6CP, ZNF480,
PXYLP1, VWA5B1, PLEKHD1, YWHAQP5, RP11-484L7.1, KIAA2012, KCNB1, RP11-362F19.2, LCLAT1, CYB5R5, RP11-241F15.3, CCDC38, MYO16, MYO15A, UNC13C, AL023806.1, ZNF470, GBP1P1, WDR17, RIC3, CTD-2206N4.4, ZNF99, TPTEP1, C2orf92, FAM228B,
AC000367.1, DRC8, DYNAP, SNX31, SEC14L6, AMER3, FAM241A, LRRC37A5P, ANKRD20A19P, PPIAL4G, WHAMMP2, ZNF527, ZNF626, CTB-167G5.6, TMEM266, ANKRD30A, LDLRAD1, ZNF542P, SEC14L3, ZNF891, RNF168, GALNTL5, BEST3, SLC12A3, NMNAT1,
RP5-1000K24.2, SLC7A14, RP11-455G16.1, MACROD2, KCNH5, WHAMMP3, ZNF493, SV2C, PRLHR, CYP1A2, RHD, C2orf81, ELSPBP1, LRRC69, ARHGAP28, SLC25A45, ANKLE1, RP11-9J18.1, TTC34, AP4S1, RP1-217P22.2, BTBD7P1, SLC30A8, ZNF670-ZNF695, KYNU,
SCYL3, L3MBTL4, RIPPLY3, CHRM5, DNMT3A, ACTG1P9, CCL16, ZNF234, RP11-38O23.4, ZNF385D, GRIK2, PGBD2, ZNF562, ZYG11A, L2HGDH, AC097533.1, TMC2, ZNF233, ABHD18, RSKR, FBXW12, OPA3, CFL1P1, TTC7B, ADAMTS16

Transcription factor: ZNF429 (zinc finger protein 429)
